Organism: Homo sapiens
Source: GenCC gene-disease validity submissions

Genes (1):
- NAF1 (nuclear assembly factor 1 ribonucleoprotein): definitive (autosomal dominant, ClinGen) PMID:27510903 PMID:34933798; limited (autosomal dominant, Labcorp Genetics (formerly Invitae)) PMID:27510903; strong (autosomal dominant, PanelApp Australia) PMID:27510903

Disease: pulmonary fibrosis and/or bone marrow failure syndrome, telomere-related, 7
Identifier: MONDO:0957261
